# PMC3043245__F3

Organism: Homo sapiens
Source: Harmonizome dataset PFOCR Pathway Figure Associations 2023
Set type: pathway

Signalling between p53 and the IGF-AKT-mTORC1 pathway (Pathway Figure Optical Character Recognition, )

Genes (8):
MDM2, RHEB, PTEN, TSC1, IGFBP3, IGF1, ATM, TSC2

Study: PMC3043245
Link: https://pfocr.wikipathways.org/figures/PMC3043245__F3.html
